# NSC-656158

Organism: Homo sapiens
Source: DSigDB
Evidence: PubChem bioassay activity

Targets (1):
- ATAD5 (ATPase family AAA domain containing 5): Potency 5.1714 uM
